Organism: Homo sapiens
Source: Enrichr library Rare Diseases AutoRIF ARCHS4 Predictions
Set type: genes associated with a disease
Resource: https://amp.pharm.mssm.edu/geneshot/

Genes (200):
INTS1, FAM168B, PRPF8, UGGT1, TET3, GTF2I, UBQLN1, ZDHHC5, PTBP1, SEC16A, SMG7, PRKDC, POM121, RAD23B, HCFC1, SSRP1, PHRF1, HNRNPU, CKAP5, CIC, EIF3B, NUP153, ATXN7L3, LMNB2, TRIP12,
WDR26, SETD1A, INCENP, SMARCD1, ICE1, DIDO1, GCN1, DNM2, KMT2B, KPNB1, ILF3, TRIM28, POLE, SKI, IGF2R, DIAPH1, GPR107, DHX9, PKD1P1, GTF3C1, HECTD4, CDC42BPB, MACF1, ZNF609, CCAR2,
SPTAN1, U2AF2, YLPM1, NCOR2, LARP1, AP2B1, PRRC2A, AFF4, NUP205, TRRAP, DHX38, GLYR1, BRD2, LENG8, ACACA, KDM3B, TOPBP1, ZFP91, ANKRD52, HIRA, CAD, SNRNP200, CHERP, NSD1, RAI1,
ATXN1L, NCAPD2, CABIN1, TASOR2, PIP5K1A, TRAPPC10, KMT2D, ZNF592, MAML1, TLN1, SBF1, MED12, BAG6, SUPT6H, UBAP2L, DHX37, SRCAP, NSD2, SREBF2, CDK12, INPPL1, IPO7, WNK1, XPO1, GANAB,
RALGAPB, MCM3AP, TAOK2, BLTP2, MYBBP1A, MKI67, USP19, TAF15, PBX2, ANAPC2, MPRIP, UBR4, MDN1, CNOT1, AHCTF1, RPTOR, STRN, SEPTIN9, NUMA1, POLR2A, HNRNPUL1, KHSRP, PTPN11, ADAR, MTOR,
RNF169, HUWE1, FUS, CNOT3, NOP9, EP300, NUFIP2, BAZ2A, ACIN1, PRRC2B, UBTF, HTT, MED13, PCNX3, HDLBP, WDR82, CARM1, MED13L, GATAD2A, RCC2, CHD3, SMG1, ARHGAP35, NUP210, EEF2,
CMTR1, RP11-958N24.1, CPSF7, EIF4B, GBF1, EIF3A, MYH9, SF1, REXO1, EP400, BAZ1B, KDM2A, UBP1, DYNC1H1, UBR5, SRRM2, NR2C2, DVL3, HNRNPL, GNB1, MTCL2, KDM5C, CREBBP, PRR12, PRPF19,
SFPQ, AP3D1, ASXL1, ZC3H7B, TCF20, USP7, EIF4G1, PLCG1, CLTC, DDX17, SMCR8, DDX42, LDB1, ABL1, ATXN2L, SMG5, CHD4, USP24, SP1, NUP98, ATN1, LMNB1, STRN4, SYMPK, UPF1

Gene set: Weaver syndrome
